Organism: Caenorhabditis elegans
Source: Alliance of Genome Resources curated wild-type expression

Genes expressed here (6):
- elt-2 (Transcription factor elt-2): (Nematoda Life Stage, immunohistochemistry) PMID:9659934; (Nematoda Life Stage, in situ reporter) PMID:9659934
- F53H8.3 (Major facilitator superfamily (MFS) profile domain-containing protein): (Nematoda Life Stage, in situ reporter) PMID:11997343
- nhr-79 (Nuclear hormone receptor family member nhr-79;Nuclear receptor domain-containing protein): (Nematoda Life Stage, in situ reporter) PMID:11997343
- srh-2 (G protein-coupled receptor;Serpentine Receptor, class H): (Nematoda Life Stage, immunohistochemistry) PMID:7781887
- rpl-5 (Large ribosomal subunit protein uL18): (Nematoda Life Stage, in situ reporter) PMID:11997343
- cln-3.1 (Battenin): (Nematoda Life Stage, in situ reporter) PMID:16435200

Structure: int7L embryonic
Intestinal cell of the seventh intestinal ring, left side.
Identifier: WBbt:0004349
Parent terms: is a intestinal cell
